Organism: Homo sapiens
Source: Harmonizome dataset TargetScan Predicted Nonconserved microRNA Targets
Set type: microRNA
Association: target gene-microRNA associations predicted using nonconserved miRNA seed sequences
Measurement: association by computational motif search

Genes (504):
EML5, KRTAP7-1, SLC60A1, PHF10, DDO, TEP1, UBE2D1, EBAG9, FGF3, IFTAP, CKAP2L, TDP2, ZNF519, ANGPT1, EPAS1, ZIM2, NPPB, PRELID3A, PPP2R5E, ACOX2, RASGRP3, NPC2, ANKRD34B, AIDA, STEAP1B,
ZNF138, PLCH2, STAT1, TBC1D4, TTPA, ARHGAP33, DYNC2H1, TNFAIP3, CEP19, HERC1, RRM2, RCOR2, ZMYM5, ZNF781, THOC2, BTN2A1, ZNF540, CLGN, ZNF639, CD48, ZIC1, AKAP8, PIGN, BCCIP, MARVELD2,
IQCH, MTM1, FN3KRP, C14orf119, ENSA, HOATZ, GABRA2, FCER1A, PTPN11, ATXN3L, USP18, CLDND1, SERPINA10, ERAP1, NUP93, PRR5L, VPS41, PPP1R3D, NNT, GPR12, AHR, NDUFAF7, THAP9, SLC46A2, CBLN2,
MAP4K3, GBA3, GAN, FAM47E, SP100, MFF, PPP1R9A, ANKRD45, PAQR5, RDX, SYNPO2, SYT14, NAA15, ANAPC7, NOTCH2, RNF187, TSPYL1, ATRX, RRH, SCP2, RELN, MED4, PAFAH1B3, SLC15A4, AKIRIN1,
IFIT2, ACTR3B, WDFY1, TWIST1, SYNCRIP, MCF2, TNFSF14, C3orf70, HLA-F, KDM4C, COX6B2, SLC10A4, DCLRE1B, POFUT3, GAB1, PDC, LPL, ALCAM, AQP4, C1orf141, ADAM9, GBP5, SCFD1, USP14, CAMK4,
OXTR, SERP1, CHM, PABPC5, ATP13A3, KLF15, ZNF660, TLR5, ME1, DESI2, TUBE1, LHX9, DLG1, CLCA4, RBBP9, H3-5, NSMCE4A, TECRL, FGB, KLRD1, DCAF12L2, CDC50A, CSF2RB, TM4SF18, SGSM2,
NHLRC2, ODF2L, PRSS35, LRIF1, ZNF254, GIMAP8, HSPA14, SYT10, UGT2B17, CYP1B1, GDE1, CDNF, SERPINB9, AFM, VEPH1, IMPACT, CFAP57, CCDC152, CALML4, RAP2B, EFHC2, YIPF5, MTRR, THEM6, SNRNP27,
SLC2A13, EEF1AKMT2, PYGL, UBE2I, GALNT1, PAX6, FEM1C, CNGB1, LNX1, NPY2R, STEAP1, NOL8, LACC1, ZFYVE16, TBC1D32, TRIM38, PROCR, ATG2B, ANO7, OR11A1, STAM, CDCA7L, ZNG1F, ZNG1A, CD53,
RCC2, MPDZ, MMD2, DPY19L3, PDE6H, DUSP12, SH3BP5, RNF103, ZNG1B, FAM234B, KCNC2, STRBP, PHTF2, GTPBP8, MATR3, INSIG1, RGS17, SEC24B, TUBB1, PRR18, ASAP2, IKZF3, DAPP1, STK38, NME7,
TERF1, CAPN2, DNAJB9, NUTM2D, ABCA13, UBR3, SHOX, ATP6V1C1, IFNA2, SKIC3, TRAM1L1, SLC38A2, ADGRF5, TAP2, MIS18A, SMCHD1, FYB2, LAMP3, C1GALT1, RNF175, LYZ, RAB23, MRPL57, ITPR1, BIRC5,
NPHP3, TPSG1, PTBP3, RNMT, FBXW2, ZNF721, SIRT1, RPGRIP1L, MED10, EGFL6, GPRIN3, TRMT10A, MYOZ2, VSTM4, PTPRK, FZD1, PIGM, HMOX1, RPRM, ST8SIA4, CLDN10, FAM135A, COMMD8, MAGEB6, TMEM106A,
RNF128, PCDHAC1, RNF180, SCN1A, XTBD1, RBFA, HHIPL2, KLHL32, TNIK, PLG, FSIP1, ARHGEF18, OTUD1, ZNF257, CLDN18, UBXN2B, RCHY1, GPM6A, COG6, CYBRD1, CCNA1, COX10, ALG6, SZT2, KCTD8,
ZNF695, TMEM213, ITM2A, HVCN1, KLHL29, PPHLN1, CDYL, ZNF568, DENND1B, PNP, COL5A2, ASCC3, CAST, VPS13C, OLR1, CTTNBP2, PRLR, KIAA0825, CCDC30, COQ4, DDX4, OAS3, LRRFIP2, ZDHHC23, PTPRZ1,
KIF16B, MAGEA8, GNB5, TCEANC, PLA2R1, KCNJ16, TIMM10B, RBM44, RAB9B, OLFML3, CDKL3, TMEM225, C18orf54, GUCA1C, GATM, MMADHC, PAX3, CCDC85A, IP6K2, GORAB, PDE3A, ASPA, TMEM123, LBR, DNTTIP2,
CADM2, GCNT4, CEP162, EXOC4, COMMD9, PRR27, GAD2, RGL1, PIN4, KLHL12, FRRS1, FAM124A, FLCN, PHACTR3, SPTLC1, FABP4, SULF1, ADGRA1, ZC3H13, FAM218A, TAL1, PEG10, KLHL13, GINS3, ZNF492,
DGKK, OLA1, NDST3, NPAT, GLRB, FOXA2, ATRNL1, LVRN, RP9, GNE, DTHD1, KLF4, PI15, RNASE11, ZBTB2, CSMD3, ANKRD26, LSM5, MAD2L1, ZNF112, XRN1, OXR1, STAT2, L3MBTL3, CNTN4,
TMTC2, ZNF624, ZNF621, RGS5, TMPPE, RNFT1, C2orf69, PDK1, ZNF776, RNF125, ZNF214, CXCL1, ACAD11, TMTC3, DNM1L, GORASP2, STAG1, ZNF488, UTP15, TRIM71, CCSER1, LANCL2, RBMX, FAM120A, SLCO1B3,
ADNP, GPR26, C1orf56, ATP5MC3, COX15, PHF8, VPS26C, FCGR3B, HOMER2, MICU3, SAXO2, TMOD2, OTUD6B, TPM3, PIM1, SLC28A3, ZNF343, UFL1, DENND4C, AADACL2, NFIA, IGSF5, ANTXR2, TXNDC8, GCOM1,
MBNL1, AP3M1, ESM1, TENT2, POLR2M, XYLT1, BTN2A2, GHR, KLF17, SLC27A2, TTC17, FCGR2B, DIPK2B, ADGRF2P, SUMO3, TMPO, HTR2A, TTN, BRD2, FCRL6, BET1, CPSF6, FLJ44635, CYP3A4, CACNB4,
UPK1B, ZNF610, KYAT3, RAB1A, B3GNT5, NETO1, TRPA1, MVB12B, ARHGAP42, PKP2, NCAM2, TLCD4, GRIK2, KDELR2, FAM217B, HMGB1, CASP14, GUCY1B1, JPH1, PSMC2, GXYLT1, DAAM1, ZNF805, SPRING1, CDC42SE2,
PTPN2, TIGAR, KDM7A, DPY19L1

Gene list: hsa-miR-409-3p
Link: http://www.targetscan.org/cgi-bin/targetscan/vert_70/targetscan.cgi?mirg=hsa-miR-409-3p
